Organism: Homo sapiens
Source: Rat Genome Database disease ontology annotations
Evidence codes: EXP inferred from experiment; IAGP association of genotype and phenotype; ISO sequence orthology

Genes annotated directly (6):
- APRT (adenine phosphoribosyltransferase): EXP from CTD PMID:3876264
- SLC26A1 (solute carrier family 26 member 1): EXP from CTD PMID:19002488
- GGCX (gamma-glutamyl carboxylase): EXP from CTD PMID:9471053; ISO PMID:9471053
- PLAU (plasminogen activator, urokinase): IAGP PMID:18240004
- SLC2A9 (solute carrier family 2 member 9): ISO from OMIA PMID:15501150
- CTCF (CCCTC-binding factor): IAGP from ClinVar PMID:25741868

Further genes annotated to more specific terms (73):
- ABCC6 (ATP binding cassette subfamily C member 6)
- ADAMTS2 (ADAM metallopeptidase with thrombospondin type 1 motif 2)
- ADD3 (adducin 3)
- AGXT (alanine--glyoxylate aminotransferase)
- AHR (aryl hydrocarbon receptor)
- AHSG (alpha 2-HS glycoprotein)
- AIRE (autoimmune regulator)
- AMBP (alpha-1-microglobulin/bikunin precursor)
- ATP8A2 (ATPase phospholipid transporting 8A2)
- ATRX (ATRX chromatin remodeler)
- BGLAP (bone gamma-carboxyglutamate protein)
- CA2 (carbonic anhydrase 2)
- CAMKMT (calmodulin-lysine N-methyltransferase)
- CASR (calcium sensing receptor)
- CAT (catalase)
- CD44 (CD44 molecule (IN blood group))
- CENPF (centromere protein F)
- CLCN5 (Cl-/H+ antiporter 5)
- CLDN14 (claudin 14)
- CLDN2 (claudin 2)
- CNTN1 (contactin 1)
- COL2A1 (collagen type II alpha 1 chain)
- COL4A4 (collagen type IV alpha 4 chain)
- CYFIP2 (cytoplasmic FMR1 interacting protein 2)
- CYP24A1 (cytochrome P450 family 24 subfamily A member 1)
- EPHB4 (EPH receptor B4)
- F2 (coagulation factor II, thrombin)
- FA2H (fatty acid 2-hydroxylase)
- FN1 (fibronectin 1)
- GLMN (glomulin)
- GSR (glutathione-disulfide reductase)
- GSTP1 (glutathione S-transferase pi 1)
- HAO1 (hydroxyacid oxidase 1)
- HOGA1 (4-hydroxy-2-oxoglutarate aldolase 1)
- IDUA (alpha-L-iduronidase)
- IFNG (interferon gamma)
- IL1RN (interleukin 1 receptor antagonist)
- INPP5B (inositol polyphosphate-5-phosphatase B)
- KCNJ1 (potassium inwardly rectifying channel subfamily J member 1)
- LTF (lactotransferrin)
- MGP (matrix Gla protein)
- MPO (myeloperoxidase)
- NHERF1 (NHERF family PDZ scaffold protein 1)
- OCRL (OCRL inositol polyphosphate-5-phosphatase)
- OXGR1 (oxoglutarate receptor 1)
- PKD1 (polycystin 1, transient receptor potential channel interacting)
- POMC (proopiomelanocortin)
- PPM1B (protein phosphatase, Mg2+/Mn2+ dependent 1B)
- PREPL (prolyl endopeptidase like)
- PTCH1 (patched 1)
- PTH (parathyroid hormone)
- RGS14 (regulator of G protein signaling 14)
- SLC22A12 (solute carrier family 22 member 12)
- SLC25A25 (solute carrier family 25 member 25)
- SLC34A1 (solute carrier family 34 member 1)
- SLC34A3 (solute carrier family 34 member 3)
- SLC36A2 (solute carrier family 36 member 2)
- SLC3A1 (solute carrier family 3 member 1)
- SLC5A2 (solute carrier family 5 member 2)
- SLC6A19 (solute carrier family 6 member 19)
- SLC6A20 (solute carrier family 6 member 20)
- SLC7A9 (solute carrier family 7 member 9)
- SOD1 (superoxide dismutase 1)
- SPP1 (secreted phosphoprotein 1)
- TGFB1 (transforming growth factor beta 1)
- TLR2 (toll like receptor 2)
- TLR4 (toll like receptor 4)
- TRPM7 (transient receptor potential cation channel subfamily M member 7)
- TRPV5 (transient receptor potential cation channel subfamily V member 5)
- VDR (vitamin D receptor)
- XDH (xanthine dehydrogenase)
- ZC4H2 (zinc finger C4H2-type containing)
- ZNF365 (zinc finger protein 365)

Disease: urolithiasis
A urinary system disease that is characterized by the formation of stony concretions in the bladder or urinary tract.
Identifier: DOID:0080653
Synonyms: urinary lithiasis
Parent terms: is a urinary system disease
Child terms with annotated genes: adenine phosphoribosyltransferase deficiency (1); ureterolithiasis (4); nephrolithiasis (61); Urinary Calculi (37); hyperglycinuria (3); cystinuria (6)
